# proctitis

Organism: Mus musculus
Source: Mouse Genome Informatics, Mammalian Phenotype annotations of single-gene genotypes

local accumulation of fluid, plasma proteins, and leukocytes in the mucous membrane of the rectum

Genes whose perturbation gives this phenotype (3):
- Tgfb1 (transforming growth factor, beta 1): Tgfb1<tm1Rif>/Tgfb1<tm1Rif> PMID:19022904
- Plg (plasminogen): Plg<tm1Jld>/Plg<tm1Jld> PMID:7705657
- Ltbp4 (latent transforming growth factor beta binding protein 4): Ltbp4<Gt(U3Cre)1Vmel>/Ltbp4<Gt(U3Cre)1Vmel> PMID:12208849

Identifier: MP:0003305
Synonyms: rectitis
Parent terms: is a large intestinal inflammation
